Set: Ganglioside GD2 (d18:1/26:0)
Species: Homo sapiens
Database: Harmonizome dataset HMDB Metabolites of Enzymes
Link: http://www.hmdb.ca/metabolites/HMDB04931
Set type: metabolite
Association: protein-metabolite associations by manual literature curation
Measurement: association by literature curation

Genes (39):
PLEKHA8, PIGH, PIGC, LBP, PIGB, B3GALT5, GPAA1, PIGK, PIGP, CD1A, NPC2, CD1E, GBGT1, PIGA, PIGZ, CD1B, CD1D, GLTP, PIGM, PIGW, CPTP, PIGN, GM2A, GLTPD2, PIGL,
B3GNT5, PIGQ, PIGU, PIGO, PLEKHA8P1, PIGF, PIGG, PIGY, PIGT, CD1C, PIGX, GBA2, PIGS, PIGV
